microRNA set: Oxidative phosphorylation
Species: Homo sapiens
Database: miEAA, miRPathDB WikiPathways mature

microRNAs (6):
hsa-miR-5583-3p, hsa-miR-125a-5p, hsa-miR-100-5p, hsa-miR-3146, hsa-miR-591, hsa-miR-744-5p
